cocaine binding
Drosophila melanogaster, Gene Ontology annotations

Binding to cocaine (2-beta-carbomethoxy-3-beta-benzoxytropane), an alkaloid obtained from dried leaves of the South American shrub Erythroxylon coca or by chemical synthesis.

Identifier: GO:0019811
Parent terms: is a cation binding; is a heterocyclic compound binding
Aspect: molecular function
Evidence codes: IDA direct assay

Genes annotated directly (1):
- DAT (Dopamine transporter): enables, IDA PMID:11125028
